Organism: Homo sapiens
Source: Rat Genome Database disease ontology annotations
Further genes annotated only to more specific terms: 2820
Evidence codes: EXP inferred from experiment; IAGP association of genotype and phenotype; IDA direct assay; IEP expression pattern; ISO sequence orthology

Genes annotated directly (27):
- ADIPOQ (adiponectin, C1Q and collagen domain containing): IEP PMID:17893004
- ADM2 (adrenomedullin 2): EXP from CTD PMID:19910445
- AGT (angiotensinogen): EXP from CTD PMID:29706566
- AHR (aryl hydrocarbon receptor): EXP from CTD PMID:25482063
- ALDH2 (aldehyde dehydrogenase 2 family member): EXP from CTD PMID:18596060
- CPS1 (carbamoyl-phosphate synthase 1): IAGP PMID:14718356
- EPO (erythropoietin): EXP from CTD PMID:25013951
- FBLN5 (fibulin 5): EXP from CTD PMID:12189163
- FGF21 (fibroblast growth factor 21): EXP from CTD PMID:29706566
- GCG (glucagon): EXP from CTD PMID:10464538
- GLO1 (glyoxalase I): IAGP PMID:18079478
- HGF (hepatocyte growth factor): EXP from CTD PMID:15071489
- IKBKB (inhibitor of nuclear factor kappa B kinase subunit beta): EXP from CTD PMID:29036520
- IL15 (interleukin 15): ISO PMID:16321364
- IL1RN (interleukin 1 receptor antagonist): IDA PMID:22081301
- LGALS3 (galectin 3): EXP from CTD PMID:27870162
- MTHFR (methylenetetrahydrofolate reductase): EXP from CTD PMID:19646848
- MYL9 (myosin light chain 9): EXP from CTD PMID:18511912
- MYLK (myosin light chain kinase): EXP from CTD PMID:18511912
- PKD2 (polycystin 2, transient receptor potential cation channel): EXP from CTD PMID:25013951
- PROS1 (protein S): ISO PMID:19729839
- PTPN11 (protein tyrosine phosphatase non-receptor type 11): IAGP from ClinVar PMID:11992261
- SLC12A3 (solute carrier family 12 member 3): EXP from CTD PMID:23348737
- SOD2 (superoxide dismutase 2): EXP from CTD PMID:18596060
- TIMP1 (TIMP metallopeptidase inhibitor 1): EXP from CTD PMID:17569694; ISO PMID:17569694
- TNF (tumor necrosis factor): EXP from CTD PMID:14965870
- VKORC1 (vitamin K epoxide reductase complex subunit 1): EXP from CTD PMID:16549638

Genes annotated directly: IAGP from ClinVar (4):
EEF1A2, HIVEP2, RAI1, BPTF

Disease: vascular disease
A cardiovascular system disease that primarily affects the blood vessels which includes the arteries, veins and capillaries that carry blood to and from the heart.
Identifier: DOID:178
Synonyms: vascular diseases; vascular disorder; vascular tissue disease
Parent terms: is a cardiovascular system disease
Child terms with annotated genes: artery disease (1881); ischemic colitis (2); thrombosis (148); STING-associated vasculopathy with onset in infancy (1); retinal vasculopathy with cerebral leukodystrophy (2); hereditary arterial and articular multiple calcification syndrome (15); anterior ischemic optic neuropathy (12); varicocele (12); capillary disease (46); cholesterol embolism (2); retinal vascular disease (209); angiodysplasia (1); hepatic vascular disease (80); ischemia (1530); peripheral vascular disease (382); scimitar syndrome (7); vascular hemostatic disease (270); cerebrovascular disease (1067); compartment syndrome (2); vasculitis (177); vein disease (135); Superior Vena Cava Syndrome (1); Vascular System Injuries (18); Embolism and Thrombosis (180); Aneurysm (197); Vascular Neoplasms (1); Arterial Injury (76); Pontine Microangiopathy and Leukoencephalopathy, Autosomal Dominant (2); Reperfusion Injury (839); Angiomatosis (15); Mesenteric Ischemia (4); Veno-Occlusive Disease (12); Vascular Fistula (15); Spontaneous Coronary Artery Dissection (3); Spinal Cord Vascular Diseases (16); Vascular Tissue Neoplasms (242); Myocardial Ischemia (969); Hyperemia (17); vascular skin disease (181)
